Phenotype: decreased b-wave implicit time
Species: Mus musculus
Database: Mouse Genome Informatics, Mammalian Phenotype annotations of single-gene genotypes
Description: decrease in the time from the onset of light stimulus to the peak of the b-wave
Identifier: MP:0012149
Synonyms: faster b-wave implicit time
Parent terms: is a abnormal b-wave implicit time

Genes whose perturbation gives this phenotype (2):
- Cdh23 (cadherin related 23 (otocadherin)): Cdh23<v-2J>/Cdh23<v-2J> PMID:14609561
- Rpe65 (retinal pigment epithelium 65): Rpe65<rd12-2J>/Rpe65<rd12-2J>
